spinocerebellar ataxia 21
Homo sapiens, Rat Genome Database disease ontology annotations

An autosomal dominant cerebellar ataxia that is characterized by progressive cerebellar ataxia, cognitive impairment, tremor, bradykinesia and rigidity.

Identifier: DOID:0050972
Synonyms: SCA21; spinocerebellar ataxia type 21; TMEM240-RELATED CONDITION
Parent terms: is a autosomal dominant cerebellar ataxia
Evidence codes: EXP inferred from experiment; IAGP association of genotype and phenotype

Genes annotated directly (1):
- TMEM240 (transmembrane protein 240): EXP from CTD; IAGP from ClinVar; IAGP from OMIM; 3 more
